# DENND4A (DENN domain containing 4A)

Organism: Homo sapiens
Source: TFLink, small-scale evidence

Targets (1):
- ERBB2 (erb-b2 receptor tyrosine kinase 2): inferred by curator [TRRUST]; PMID 29087512, 23421821
